MFHAS1 (Homo sapiens): relations recorded in MSigDB transcription factor motif sets

MFHAS1 has its expression controlled by MYC; MYCN.